Organism: Homo sapiens
Source: ChEA3 tissue library, endocrine glands
Content: genes co-expressed with the factor in samples of this tissue

Co-expressed genes (300):
CCDC167, COX4I1, CCDC159, CACNB3, IAPP, RTL8C, MYOZ3, MAPK3, TFR2, SPIRE2, FIS1, GUSBP2, NWD1, DYNLRB1, AC006386.1, AC012005.1, DNAAF1, FAXC, CTC-454I21.3, PNKD, TMEM205, HFE, CHTF8, CABYR, C17orf75,
RPL10P1, HSP90AB7P, MROH8, CENPV, UBXN6, GRIPAP1, MICOS13, TJAP1, C9orf78, STMND1, GTF2IP11, DGLUCY, DDX51, ALPP, ZNF470, STRA13, TMEM184A, AC010886.2, L1TD1, AC083899.1, C9orf85, USE1, MT1G, FAM217B, NDUFS6,
RNF215, TNIP3, HAUS8, GAPDHP1, RP11-61L23.2, MRPL14, NDUFAF3, NIPSNAP2, SLC25A1, RP3-486I3.4, C2CD4A, RP11-270M14.1, SYT7, ZNF234, MT-ND1, RASSF6, AC073065.3, ZNF99, EMC3, MT1F, RP11-373N24.2, FLJ42102, NACA4P, NSUN5P2, KIAA1191,
CTDSP1, RASL10B, DOCK8-AS1, UBBP1, SLC25A6, CROCCP3, SEC62, MT-CYB, RSPH10B2, RNASE10, RP11-50B3.1, TXN2, KRTAP9-6, MTND6P22, WDR54, HDAC4, SWSAP1, RP11-444E17.6, LY9, RNFT2, ATP5F1D, DTWD2, PPP1R14A, GSTP1, RALBP1,
C2orf81, RSPH10B, GRAMD2A, MT-ND4, TMSB15B, ECHS1, MYCBPAP, RP11-220D10.1, STAP2, KRI1, RP3-449O17.1, PCDHB2, MT-ND6, FTH1P12, LSM8, ERCC1, AC023491.2, WNT7A, AIRIM, TDP2, PA2G4P2, HNRNPA1P40, RWDD2B, ECH1, CTD-2576F9.1,
RPL13P12, LARGE2, RP11-382D8.5, CA5A, AC068137.13, RP1-278E11.3, TUBB4AP1, AB019441.29, USHBP1, NDUFA8, NDUFA13, RPS4XP22, ELP6, HMGN2P7, OTOS, MRE11, NUDCD2, UXT, SAMD15, DMGDH, RBBP8NL, AC145141.1, R3HDM4, SNRNP35, HBZ,
TIMM13, ZFYVE21, MTATP6P1, SLC5A10, MEI1, SELENBP1, CCDC24, MTND4P35, RP11-748H22.1, PKIG, POM121L7P, RP11-557J10.3, PMCHL2, MAST1, TDRD3, DBF4B, COQ5, TMPRSS3, MTCO1P25, RP11-142L4.3, ZNF396, FTH1P2, FGF4, RP5-972B16.2, RAD51C,
AC138744.2, SHROOM1, RAB26, BCL2L15, ELOCP33, OTUB1, RP11-577N1.2, CTD-2245F17.3, HMGB1P39, CACNA1F, ZDHHC12, TFPT, MRPL54, FAM186A, MSANTD1, ZNF585A, CTSV, CFAP74, PRDX5, FLAD1, AP1M1, PSME1, EPM2A, RPS19BP1, HSPB1,
RP11-571F15.3, SOCS5P4, HDAC11, ARHGAP4, ACKR2, MROH7, RDH5, CTC-260F20.3, RP11-673C5.1, NR5A2, PLA2G4B, TSPAN31, CACNA1G, CTD-2179L22.1, DUXAP7, CXorf38, KLHL30, ARL2, SNX29P2, AC110926.4, MOV10L1, CCDC124, RPL10AP1, TBC1D10B, CRABP1,
ASB11, HDHD5, APEH, ZNF321P, MRPS16P3, XAGE3, FLYWCH1, RPL18AP15, SMIM19, POU5F1, NINJ2, FA2H, ZNF135, MRPS17, LAMTOR5, KIF12, SDF2L1, FAAP20, DNASE1L3, ATG10, RILPL2, SLC47A2, MRPL23, MTND4P24, DPY19L2P2,
ARHGAP42P4, WASH6P, RP11-10O17.1, AP000936.1, ABC13-47488600E17.1, AURKAIP1, SELENOH, PRICKLE3, ARPIN, MTND6P3, ZNF18, HES2, MON1A, XXBAC-BCX105G6.12, RPL7AP30, MARVELD3, CTB-50L17.10, RP11-745A24.2, SCAND2P, RP11-154P18.2, TUBBP1, HUNK, PTOV1, CCDC60, ACTMAP,
EGFL8, OSGIN1, MTCO1P14, SPRYD4, RP11-339A7.1, ZNF573, BSG, IGHVII-20-3, RIMKLA, PGF, CEACAM8, RP3-370M22.8, WDR73, PIF1, ZNF492, CSMD2, NOS1, TAFA5, DHRS7B, ASB9, MACROH2A2, SLC25A10, MYT1L, RBM38, BICDL1

Transcription factor: TCF7L1 (transcription factor 7 like 1)
